Organism: Homo sapiens
Source: Harmonizome dataset GeneSigDB Published Gene Signatures
Set type: PubMedID
Association: gene-PubMedID associations by PubMedID of publication reporting gene signature
Measurement: association by data aggregation

Genes (49):
NFIX SLIT1 HP GAS2 SEMA3F ESRRA ORAI2 SLC29A1 CDC27 ABTB2 SMARCE1P2 LGALS8 PSMB5 DIAPH1 TNS4 APOL2 FBXO31 PDCD6IP ZC3H11A INTS13 SACM1L CD164 SLC48A1 UBQLN4 CLCN1
SLC22A7 BIRC7 PLAC8 APBB1 LCT FKBP11 ABCF2 AP2A2 MMP11 APOA4 SLC24A3 LILRA3 FAM13A TRA2A TMOD1 REPIN1 DPYD APOC4 DNASE2 IL7R PLXNA1 MALT1 ATOSB NPEPPS

Set: 20459861-TableS1
Study: PMID:20459861
Link: http://genesigdb.org/genesigdb/signaturedetail.jsp?signatureId=20459861-TableS1
